overfolded helix
Homo sapiens, Harmonizome dataset HPO Gene-Disease Associations

A condition in which the helix is folded over to a greater degree than normal. That is, excessive curling of the helix edge, whereby the free edge is parallel to the plane of the ear. (Human Phenotype Ontology, HP_0000396)

Link: http://compbio.charite.de/hpoweb/showterm?id=HP:0000396
Set type: phenotype
Association: gene-phenotype associations by mapping disease genes to disease phenotypes
Measurement: association by data aggregation

Genes (28):
- ACTB (actin beta)
- AMER1 (APC membrane recruitment protein 1)
- ARVCF (ARVCF delta catenin family member)
- BHLHA9 (basic helix-loop-helix family member a9)
- CHD7 (chromodomain helicase DNA binding protein 7)
- COMT (catechol-O-methyltransferase)
- CPT2 (carnitine palmitoyltransferase 2)
- EFTUD2 (elongation factor Tu GTP binding domain containing 2)
- FGF10 (fibroblast growth factor 10)
- FGFR2 (fibroblast growth factor receptor 2)
- FGFR3 (fibroblast growth factor receptor 3)
- GNAI3 (G protein subunit alpha i3)
- GP1BB (glycoprotein Ib platelet subunit beta)
- HIRA (histone cell cycle regulator)
- HSPG2 (heparan sulfate proteoglycan 2)
- KANSL1 (KAT8 regulatory NSL complex subunit 1)
- NAA10 (N-alpha-acetyltransferase 10, NatA catalytic subunit)
- NFIX (nuclear factor I X)
- PIGA (phosphatidylinositol glycan anchor biosynthesis class A)
- PIGL (phosphatidylinositol glycan anchor biosynthesis class L)
- PIGN (phosphatidylinositol glycan anchor biosynthesis class N)
- PLCB4 (phospholipase C beta 4)
- SALL1 (spalt like transcription factor 1)
- SEMA3E (semaphorin 3E)
- SLC26A2 (solute carrier family 26 member 2)
- TBX1 (T-box transcription factor 1)
- TFAP2A (transcription factor AP-2 alpha)
- UFD1 (ubiquitin recognition factor in ER associated degradation 1)
